Organism: Mus musculus
Source: miEAA, GO Annotations indirect mature

microRNAs (38):
- mmu-miR-669m-5p
- mmu-miR-1894-5p
- mmu-miR-449c-5p
- mmu-miR-466h-5p
- mmu-miR-340-5p
- mmu-miR-3084-3p
- mmu-miR-5135
- mmu-miR-3087-3p
- mmu-miR-466k
- mmu-miR-466d-5p
- mmu-miR-466a-5p
- mmu-miR-466n-5p
- mmu-miR-1195
- mmu-miR-466i-5p
- mmu-miR-324-3p
- mmu-miR-466j
- mmu-miR-1187
- mmu-miR-3470b
- mmu-miR-541-5p
- mmu-miR-665-3p
- mmu-miR-181a-5p
- mmu-let-7b-5p
- mmu-miR-34b-5p
- mmu-miR-466l-5p
- mmu-miR-3089-5p
- mmu-miR-709
- mmu-miR-34c-5p
- mmu-miR-298-5p
- mmu-miR-804
- mmu-miR-466e-5p
- mmu-miR-5107-5p
- mmu-miR-34a-5p
- mmu-miR-449b
- mmu-miR-706
- mmu-miR-466p-5p
- mmu-miR-466f
- mmu-miR-466m-5p
- mmu-miR-449a-5p

microRNA set: negative regulation of cell motility (GO:2000146)
